# lactose synthase activity

Organism: Sus scrofa
Source: Gene Ontology annotations
Aspect: molecular function
Evidence codes: IEA electronic annotation

Catalysis of the reaction: UDP-galactose + D-glucose = UDP + lactose.

Genes annotated directly (1):
- LALBA (lactalbumin alpha): enables, IEA

Identifier: GO:0004461
Parent terms: is a UDP-galactosyltransferase activity
